Organism: Homo sapiens
Source: TFLink, small- and large-scale evidence (part 3 of 5)

Targets, continued:
NDC80, OR10S1, RAP1GAP, BICRAL, METTL24, ATP4B, SMTN, ADRB3, HRCT1, CHST10, STARD4, DYNLRB2, P4HA1, ZNF622, CSF2RA, UBE4B, BACH1, HSDL1, S1PR1, STX1A, CNTD1, DNAJC24, CNEP1R1, ELAVL3, MATCAP2,
ASPG, PDHB, ADHFE1, KIAA1328, CREBRF, ZNF717, OCC1, KPNA6, STAC, SEPTIN8, HSD3B1, MBTPS1, ASCC2, ZNF407, AGMAT, ARID5B, GRAMD2B, MMP25, DOC2A, BAG4, MRPS28, MYOZ3, GPR183, CACNG4, SHF,
INSYN1, BMERB1, SLC2A2, TMEM160, INO80D, POU3F1, ATOH1, RGS17, STK38, BAIAP3, STYXL2, GRINA, UBA52, RIMS1, SLC25A31, CALM3, LTV1, GPR157, MUC13, NHLRC1, WASF3, RAG1, ARGLU1, CNRIP1, KDM4D,
NRP2, UBIAD1, CCDC22, KSR1, COLEC11, PACS1, HCFC1R1, DEPDC1, DONSON, AKR1B10, LCAT, BDKRB1, ANKHD1-EIF4EBP3, NTN1, CCDC50, RASSF7, FKSG59, MYBBP1A, TRMT11, OBI1, FTH1, NHLRC4, FBXO16, IDH3G, LPCAT3,
CCDC97, TSEN54, ZNF486, UGT2B15, ADCY7, TRAJ28, CDK2AP2, NPIPB2, ME2, HEXB, ENPP2, CNTN1, PIK3R3, DUSP1, EPHA10, EI24, ITGA7, C16orf89, GRIN2C, LRIG1, PAOX, EFTUD2, ZBTB7C, SAT2, FKBP3,
PASD1, INMT-MINDY4, NRL, CHIT1, KDM4B, PPFIA1, CYP4F2, ZNF785, GABARAP, PLD5, KIF4B, NFATC2IP, GNG13, RNFT2, EEF2KMT, DLEU7, PLAC9, GATD1, SAP25, XPNPEP3, NRBP1, PLPP6, ZGRF1, PLEKHB1, SERPINA4,
GPIHBP1, ERGIC2, C6orf120, TARBP2, THY1, PLEKHB2, SRARP, MCF2L2, C2orf72, TGFB3, TF, CABP7, TDRD3, FEM1A, SUSD4, MTOR, KEAP1, ADRA2B, SIK3, SLFNL1, ZNF181, TBX10, THOC3, ACP2, PITRM1,
DUSP7, LCE3A, ARK2C, UNC5C, BCL2L14, CFAP73, B4GALNT4, MTM1, CLTB, GNG5, CHST8, FBXO39, GPR4, ABCA13, TAF1C, CDK18, CCDC82, RND3, CRYZL1, ECSCR, JAML, BIVM-ERCC5, FOXN3, SIRT4, CSNK2A2,
DNAH1, AQP5, HRH1, SNRNP48, SINHCAF, DPF1, GUCY1B1, AGRN, LBH, ARSA, OGFRL1, ZFYVE21, KIF26B, TMEM52B, PPP1R2B, GREP1, TYMP, SHISAL2B, DMC1, CYSRT1, PLCXD2, KIF16B, ANKS4B, SRSF2, LRWD1,
IGF1R, ARMC9, CHST13, SLA, CORO2B, CRIP3, SYPL1, ATG9A, TUSC1, ZNF501, NTAN1, MSC, ZNF813, SYT14, CDK6, GRHL3, TTLL5, DRC4, LMNA, DNAL1, DIAPH1, PRR13, SLTM, ZNF713, DNAAF3,
NUFIP2, ZNF417, UCK1, ZFAND2A, TMEM18, INA, DNPEP, ELOVL2, KIF20B, NCAPG, SPATA16, RSPO3, CCDC197, ZNF439, EPM2A, DHX35, XKR7, PRKCE, NCLN, RNF220, UQCR11, PTPDC1, DDX1, SLC7A14, ATP5MF,
CNDP2, TGIF2-RAB5IF, DPP7, ABCE1, MLEC, ZNF862, WDR33, CDK5RAP1, WDR12, CHRNA4, DNAJC10, LARP7, TYMS, TMEM253, YY1, CHI3L2, RPS23, FBXL4, ARHGAP4, RAPGEFL1, AKAP8, LRP8, KIF13B, MED29, PELP1,
NSUN4, FGFR1, GTPBP10, WDR1, ZNF425, RNF40, LPGAT1, ALKAL1, COMT, GLB1, CXCR4, ADD2, SLC7A1, FGF19, KMT5B, MYCBPAP, PPP1R3E, SGK3, GART, SEPTIN12, CIB2, IGLV1-47, TRPC4AP, B9D1, NOL7,
FBXW11, TRAJ52, HSPA4, ASPH, PGBD2, PRKRA, TMEM196, SLC4A5, H2BC4, ULK1, JAG1, ZNF628, MSLN, CHRND, STEAP4, PRF1, GSTA3, ORAI1, ZNF721, ACP7, MORF4L2, NDUFS7, ZNF569, C5, MMP2,
KANTR, KBTBD4, RBM6, PHF21B, COX4I2, NUTM1, SERPIND1, MAP1LC3A, ZNF428, PPP3R2, TMEM229A, MAP2, SCT, NOS3, PAX2, HAAO, ZMYM1, SLC16A12, ATG9B, TOX2, PGBD4, DPPA2, CALCOCO1, LHFPL5, CRAT,
SLFN11, CEP83, ANXA4, LRRC38, PABPN1L, CCL3L1, FBN1, IFT56, FBXL12, DEPP1, TLL1, TMEM134, NMRK1, CTHRC1, NUCB1, PDCD1, PLD4, PHF3, HAX1, PRODH2, AREG, CLDN5, FBXL19, CPNE6, SCHIP1,
GTF2E2, NDUFS2, HSPE1, LRRC47, LIF, ZNF404, EHD2, ESD, BHLHE23, ICAM3, C1QTNF4, MROH2A, NLRP12, IFIT1, YLPM1, SUPT3H, RASGRF1, KCTD11, IL20, PROSER1, FBXO46, VASP, ATL3, FAM91A1, DHX34,
IL22RA1, PHLDA2, SLC4A8, SIGLEC10, DISP3, ALDH1B1, NELFCD, KCNC3, FOXF1, AK3, LY6G6D, RTCA, ADGRB1, CDC42BPA, SYNGR2, MARCHF11, AIPL1, DDX43, WBP4, ADGRG1, THRAP3, FAM133A, MRAP2, GFM2, STPG4,
CASD1, MYH6, SLIT2, TMEM35B, PPP4C, MPHOSPH9, KLK14, GTSE1, AOPEP, GPATCH2L, DPYSL4, TEX55, KRI1, PTPRU, YWHAZ, SLAMF8, ZNF727, ADCY8, GYG2, MORC4, PPM1A, DRC11L, SALL4, TRIM45, PUS7L,
CENPO, NAPRT, DNAJB4, DDX18, ARC, TUBB6, FNBP4, SYT1, CPT2, TKTL2, FLYWCH2, MGAT2, CNST, ISCU, FAM120AOS, C2orf92, CWF19L2, AAK1, DNAH2, POC5, MROH5, TWF1, RHBG, ADGRG2, WDFY3,
PDX1, RPS4Y1, FZD8, POU5F1B, TPPP, PTCH2, PCED1A, C17orf113, IGLV5-37, PPM1E, BCR, FBXL7, PIAS2, CAPZB, PHETA1, EED, ZNF835, ZNF791, SYPL2, MAP2K5, AGA, AMPH, HYCC1, POLR3G, ZYG11B,
PLA2G7, TTC7A, GLCE, MZF1, PKD1L1, WNK4, TMEM25, MET, WDR59, TAMALIN, SPSB1, EFNA3, ENTPD6, EIF1AY, KIAA2013, PPP1R3F, GLDC, ACSM1, MARK1, GAB3, GNG11, ABCB1, CAPN12, FPR2, EXD2,
UGGT1, DROSHA, MBTD1, CCDC24, CCL4, CCDC140, HOXC5, WRAP73, LIMCH1, SERPINB2, PRTG, L3MBTL4, COX7A2L, NOX5, BCO2, PDP2, SPIN3, ATP6V1C1, TTC33, NT5C1B, CASTOR1, TMEM132C, ATXN2L, BNIP3, MYL12A,
TSFM, SLC38A3, CEP78, CXCL13, FOXO1, NAXE, TOGARAM1, TMEM125, ETF1, INIP, MFAP3L, RAD51AP2, SACK1H, HTR1D, PFDN5, GALNT6, POLR2J2, EDN3, TTBK1, GSTCD, KCNB2, AQR, TPRA1, CLCN7, ZNF709,
QTRT1, TMEM14A, EVA1B, GPHA2, WDR97, CPD, ZKSCAN2, ZNF664, ST7, NDUFS3, MIEF1, PCSK4, AGPAT4, CLU, GATA2, RBM3, MFN2, CTBS, PRKAB2, C1orf87, LGALSL, KIF13A, AMER3, SETD9, HSD11B1,
DYNC2H1, PRSS53, TBC1D32, SYNM, AHRR, SLC25A14, UGT2B11, THPO, TCF3, CLXN, MMP10, NTRK1, LRRFIP2, SEC22C, RBP7, PDE10A, COX20, METTL2B, CEACAM20, SEPSECS, TRAF5, ZNF142, WAPL, PLIN2, MBLAC1,
LYPD3, NDUFAF2, NOL6, SCN4B, NRIP3, RHBDD3, CHCHD10, SHCBP1, EIF1AD, TMEM200A, ERCC6, MT1X, PTAFR, OR5B12, SIAH1, MAL, WDR45B, CASC3, FAAP20, ATG12, IL34, ANKRD27, KDM4C, ST6GALNAC6, COMMD3-BMI1,
GABBR2, DPEP1, MAP3K12, HPSE, AMMECR1L, GMNN, TESMIN, ABCC9, CD300LG, HCK, EMC3, LARP6, SACK1G, INO80C, EXT2, MINAR1, BLTP1, SYK, NDUFB9, HS3ST6, FGF3, SLC13A2, FBXL17, LRCH3, R3HCC1,
BASP1, XPNPEP2, DZIP1, ADH4, FRAS1, TOP1MT, DENND1A, NEK3, HACL2, KLHL36, CFAP20, ATAD3C, CHRD, TST, HFE, AZGP1, NEK10, ARHGEF5, RAB26, SLC36A2, EFCAB14, IGKV4-1, PHRF1, TMTC2, LINC02693,
CHCHD3, CORO2A, PRDM14, CEBPG, C14orf180, ADRM1, CASTOR2, MAG, AK9, EIF4G2, CHST7, KSR2, ST20, PCLAF, ASAP2, FFAR4, GPHN, NUP50, TNIP1, PDCD7, FUCA1, CLGN, ARHGAP6, RNF208, C11orf96,
PRSS51, AP5M1, G2E3, CTDSP1, RNASE6, TUBB1, ZNF497, FAM86C1P, TRIM14, ALPI, TREML1, CITED2, PGM1, TP63, MYADM, ATXN7L1, CYP2C18, SRRT, PAPOLG, NEFM, TTLL1, AKAP8L, ZNF24, HAVCR1, RFXAP,
PERM1, THAP9, RRS1, PRR4, RIF1, CALHM5, METTL15, SUCO, ATXN7, CARD14, PLPPR3, VGLL3, DTX1, PGPEP1, TAS2R19, CNFN, AFG2A, ZDHHC8, GLT8D2, ZNF213, C11orf98, DNAJA4, CEP164, DAGLB, PLRG1,
MED16, TUBA4A, NRF1, PCOLCE, SNRPB2, FMO1, NKD2, PPP1R26, REX1BD, ARHGAP11B, HSPA4L, LRRC8E, LY9, ADGRA3, TERF1, PALS2, CMBL, POMP, MRPS18B, CCDC167, TCEA1, MTBP, PSD3, AP1M1, AIDA,
KIFC2, TVP23C, PADI3, VPS26B, TEDC2, GDF10, SPTBN1, NELL1, ST6GAL1, AHR, SLC6A13, NUDC, HOXA7, WNK3, TRUB1, MRM1, GDNF, INHBC, STK32C, TRAV22, CLNS1A, SLC2A13, PCCA, RUFY4, CORO7-PAM16,
ACTC1, SIAH2, NPTX2, FHIP2B, PLEKHA7, IGLV9-49, SNRNP200, MROH1, SCARA5, XRN1, SLC71A1, SLC24A4, FBXO43, USP31, TCL1B, LRRC14B, NEU1, CYP1B1, PITHD1, GRM5, CHST12, FIGNL2, KRT36, MAFF, ZMAT5,
MRPL33, INSM1, KIF3C, MPDU1, FLT4, CEP44, HELT, PFKFB4, KRT80, MACO1, CYP20A1, AGPS, SLC9A2, PRDM13, EMP2, KCNB1, AHI1, STAT4, ZNF625, ABTB2, NHEJ1, SAMD11, PPM1B, COPG1, HOXA13,
ZC3H12C, JDP2, NEK8, HACE1, LIPH, SRCAP, XXYLT1, ASAH2B, CIMAP1D, BBLN, NSMCE3, FN3KRP, FHL2, ABLIM2, CHCHD4, GABRA4, RING1, HSPA6, PPP5D1P, NCR3LG1, PHF8, CLEC18B, CALHM3, CTCFL, CYB5D1,
ADH5, POLR3GL, MTMR2, SCFD2, MEGF6, TNFSF11, BEGAIN, TFAP2E, TRMO, NFATC1, ATP10A, CHUK, SLC9B1, CNBP, RCBTB1, GPR65, MAN1B1, LIMK1, MRLN, SLC39A5, RGP1, ZNF354B, ATP2B1, SPATA4, KDM3A,
QPCTL, MICALL1, PRR23E, TMEM45B, SLFN5, LMX1B, EPSTI1, NBL1, PRRT2, EPC2, DHX40, PDGFA, PLIN1, SIRT1, KASH5, NT5DC4, CSMD3, CCDC69, CEP162, PLCG1, POLD2, DLD, PAPSS1, RHCG, NUS1,
LPA, SLC25A18, EIF5A2, OAS1, DCTN2, CFAP144, TBC1D31, RBM4, SEMA5B, PDK2, ASB6, PLA2G12B, UGT3A2, TIGAR, ZC3H18, MEDAG, SNX27, CDC7, CYLD, MT1F, SSR3, KIF4A, GEMIN4, ARL6IP1, MRPL18,
DDX24, CEP85, WDR55, RPA1, SMYD5, CNPY1, RP1L1, POLR3C, MAP3K1, TEX38, FAM124A, SLC7A11, ELF1, KRTAP13-3, SPOCK2, YEATS2, MCAT, TRIQK, SRXN1, RSPH10B, PDZD4, USO1, INPP4A, KCNJ15, KRTAP5-11,
GTF3C2, COL11A2, ZNF773, IGLV3-27, ACAA2, NUP210, SDF4, TAMM41, GTPBP2, ZNF329, CD99, GALNT13, ZHX2, CYP4F8, B3GALT4, MRTO4, NMNAT1, ARHGAP45, DRC2, ITGB5, DRC5, MIB2, FABP1, ULBP1, ARHGAP1,
HIBCH, BRINP1, REEP6, SLC35C1, PDPR, EGLN3, DIPK1C, G6PD, PCSK6, ANKZF1, SKP1, MATN4, TSPYL5, PHAX, HERC2, CPEB2, SIRAL2, SAYSD1, KATNAL2, PIDD1, GPC3, ZNF597, MMGT1, TP53BP2, CHRNA7,
OGFOD1, C1orf21, LHFPL6, PTK6, CACNA1G, UPK1A, TMEM150A, TEAD3, EAF1, PIR, ZNF708, IL17RA, CARD19, PPP1R35, CEND1, HRG, GTPBP6, NPPB, ISM2, RNF149, C1QB, TNFSF10, TSPAN11, CRP, EPCAM,
MGMT, MAP4K3, ZNF706, NGRN, RASEF, RAET1G, BHLHA9, MAML3, ARHGDIB, H2BC3, ANO6, CIMAP1C, RIOX2, KCTD17, CROT, RPS19BP1, NADK2, USP48, ADGRL4, DDX42, SOX3, ASPN, SPAST, HPD, ANO7,
ADAM28, DMBX1, ZNHIT6, OTUD6B, ROR1, OSBPL2, SULT2A1, ZNF557, P3H2, CEP104, OSBPL6, ARFRP1, MINPP1, TFB2M, SH3TC2, DNAJC28, CABLES1, ANLN, CFAP221, PPIL2, HADH, PGGT1B, UBB, GPX7, IDH3B,
CD14, CSGALNACT2, MEF2C, NPNT, ISG15, PLEKHD1, TTC21A, ZKSCAN1, CD151, PSMD8, GPM6A, PSMG1, SYCE1, NASP, C1RL, SLC9B2, LGMN, SCGB2B2, PDE1C, KLHL6, CATSPERE, KCNJ5-AS1, CBX2, TMEM185B, TMEM119,
CES5A, TIMM10B, KRAS, WNT4, EIF4EBP3, BARD1, GTF2H2C, RAX2, SLC7A8, FAM3D, ARMC7, MPZ, SMAD9, YJU2, TTC39C, ATAD3A, ERLIN2, AEBP2, HECW2, CHSY3, NAP1L3, TMEM182, LAMA1, PSMC4, PCID2,
MEOX1, GINS1, PIP4P2, GMEB2, SPTBN2, ZNF442, TSPAN16, ENOSF1, ATP13A2, NR1H3, RPL6, ACVRL1, PDE8B, FAM131B, APLNR, ARID3A, FOXG1, PARP3, PTGR3, TMEM87B, COA4, CFAP20DC, TIMM21, CHST14, LPAR2,
PAH, ZNF69, ANK1, CDKN2A, TMEM132A, JUNB, S100A10, UBR7, SDHB, DCUN1D2, NEUROG3, SPEF2, TUBGCP2, CCDC169, PMVK, ACOT1, C15orf62, FGF6, WDFY1, CIDEC, QSOX1, MACROD2, FATE1, PCSK9, BARHL2,
RIOK3, ZBTB22, FBXO7, BOLA1, INTS14, ZNF134, GALNT1, FOXA3, COMMD8, FERRY3, ZNF558, CARTPT, COQ9, AIP, RAPGEF5, FMO2, LIME1, BRINP2, SLC2A9, ADAMTS13, CEP89, C4A, GNRH2, ZZEF1, SHISA9,
MED4, RBM18, SLAIN2, BCL2L15, PLAAT3, C1orf159, ANGPTL6, SLFN13, GALR1, IFTAP, CHURC1-FNTB, KCTD10, PTCD2, CSTF2, HIPK4, PTAR1, PIGK, STOM, XK, CNNM3, STARD3NL, LINC03040, NUP85, SLC25A21, STARD6,
RPN2, PSIP1, ZBTB49, MTIF3, SS18, RAD51B, CD300LF, SNRNP35, M6PR, PCSK1N, ZNF436, PGAM5, H2AC12, AOC3, CLCN6, UPF2, GNPDA1, COQ10B, SFRP5, MPHOSPH8, GMPPA, SLC38A5, TMEM120B, CETN2, NEURL4,
PRIM1, NEURL2, RINL, USP16, C2CD4B, SMARCAL1, CTSB, TTC19, WDR5, FCHO1, UGT2B28, SPRED3, PLPP5, WHAMM, CDC14A, SUN1, MBD4, ART5, TRBJ2-1, CTPS2, TOB2, CRTAC1, FAM162B, ALOXE3, NUDCD2,
NEK9, EIF3D, NPAS4, SCYL2, PPP1R15A, SLBP, ACOT7, CYC1, CDH10, SESTD1, POFUT2, CYB561A3, H3C1, EPB41L4A, KIAA0930, PIGO, ISM1, TLCD4, MAT1A, SMIM12, APC2, F11R, TFPI, TMEM213, TIPIN,
MUC6, PCBP4, BCAS1, ZRANB3, ZCCHC14, HARS1, TMEM139, LRRTM4, CD81, TANGO6, KNCN, NSMCE1, ZNF518B, TCEAL8, P2RX2, RPP21, CXXC5, RLIG1, ADCY6, MARCHF5, PIK3CA, SNURF, PEG3, HNRNPL, DNAJB11,
CEL, CYBC1, NR5A2, C19orf81, RSKR, SLC47A1, SSTR1, SLC1A5, RPRM, GNGT2, HBEGF, FZD4, PPP1R12B, CHST6, SEC61A1, GOLT1B, PRELID2, RECK, ESF1, NECAP2, TTF1, FBXO24, COX7C, BOLA2, NUP37,
NLRP3, TRMT9B, DYNLL1, IGLV1-36, VAMP5, SLC23A1, IGLV3-22, THOP1, HDDC3, CCBE1, C8orf82, SPMIP5, HNRNPF, MRPL44, CCDC27, TCEAL9, SGMS2, WDR48, VAMP3, LRRC43, STMN4, SYCN, APEX1, C6orf132, SOX10,
UBQLN1, PAIP1, ADAMTS19, CHST1, MTF2, HUS1, ZMYM3, RBMX, TTC28, GSDME, RAN, PRKCH, HLCS, PCYOX1, ZNF571, GZF1, HNRNPA0, TLCD5, IGFBP4, ANKRD9, BAZ1B, ADAMTS9, KCTD20, PANX1, SF3A3,
L3MBTL2, SURF2, COX6A1, USP6, NRG2, IGHMBP2, REXO1, TGFB1, ZNF689, FAHD1, SMIM30, TRIM7, PIGB, FAM174B, RPA2, SRPRB, MTMR10, HOXB6, SCO1, PPIL6, TMEM215, COX10, ZNF467, SEPTIN4, MMP9,
SLC2A1, SETBP1, GTF3C6, RRP1, TC2N, FOXN2, CYP2D6, TIMM22, CDKN1B, WNT16, HEATR4, ZNF610, CTSO, MRPL4, KLHDC4, SLC67A1, ACOT12, LRRC49, SLC6A4, ZNF804A, ZNF2, PTGER3, ANAPC4, TOMM20L, MED28,
RPL29, SEC63, SPG21, GGACT, RAD17, TRGV9, TRMT13, PCDHA5, MDFIC, PKIB, FMN2, BOLL, UNCX, PPP3CC, DOK7, TOGARAM2, SERPINF2, STKLD1, PIGF, P2RX5, CTSV, TRMT5, IL5RA, PHF6, NAA25,
HNF4G, MMRN1, ACBD6, PDZK1, RASAL1, ZNF526, TRPM6, TMEM45A, SP100, TTC23L, RPGRIP1, CEBPE, RTN4R, PHACTR3, WBP1L, C2CD4A, GRM8, SLC30A4, HTT, IQGAP3, PCNX1, RANBP3L, WIPF3, APCS, TSPAN13,
POC1B-GALNT4, E2F2, FKBP7, FOXP2, SORT1, POLR2H, DEFB132, CYP4A22, DELE1, PROB1, BBS10, TGM1, PPP1R16B, TIPE2, SNU13, SERPINE1, CDCP1, RPS6, OSBPL3, FAAP24, LILRA5, XPO7, DOCK5, ZNF653, CTF1,
MAPT, TOM1L1, ATP13A3, ARSL, SYT11, SHMT2, DCTN4, GRTP1, CENPA, PRSS8, GALNT17, CCDC59, RAD9A, IL13RA1, VMO1, DMRT3, CGN, IRF1, ATPAF1, SDCCAG8, TRAF7, STAC2, IQGAP2, PTPN14, KNL1,
P2RX3, APOF, SLC27A2, SFTA2, TMEM272, HMX1, ATP6V0B, AASS, CEACAM4, SGK1, GSKIP, ATG2A, RNF225, RBM38, ZNF480, HNF1A, HSP90AA1, RAB9A, PAFAH1B1, HEXIM2, ZNF649, PCGF6, TCF7L1, IL17RE, ZKSCAN7,
PYCR1, POFUT4, CSNK1D, OSTM1, SYT3, MYORG, METTL9, MAFG, YKT6, CCDC188, RAB23, ATP6V1G2-DDX39B, SLC35B3, TRBV30, MECR, SIK2, VAT1, FBXO32, CDK13, PDCD5, HMG20B, SRL, ANKRD13C, POLQ, MYO1D,
EMILIN2, PRAC1, STX1B, GPATCH2, IGFBP2, ATG10, PARP10, KLF11, CDC42BPG, ENTPD7, COL12A1, MLC1, TRIAP1, LANCL1, SLC25A12, TLCD4-RWDD3, PXK, RAB28, SEC24C, MICALL2, CFDP1, BMS1, IGLV3-10, RRP15, MRGPRF,
MEGF11, GPRIN1, PRRT1, ZFP36, EIF1B, POLE4, TATDN1, EPHA3, KBTBD6, BRSK1, TRIL, MARCHF10, RYR2, TMEM170B, UBE3C, SLC25A22, CSNK1A1, PRKCG, CHMP2B, HLA-DOB, RHEX, TM4SF18, CLMN, ATP1A3, PWWP3A,
ZNF345, PRSS45P, ATP6V1F, SYNPO, DOCK9, ZMYND8, CHTOP, MIA3, CYP2W1, C17orf100, ACSL5, ZNF160, TRIM59, MYG1, KCTD16, ALDOC, HP1BP3, ARHGEF25, OCLN, CREM, WDR75, NABP2, HYAL2, NR4A2, MMP28,
SMYD2, CKLF, MED18, ADGRL3, LDHA, LRP4, FBN3, SNRPG, DNAAF8, AMIGO3, ZNF174, MPPED1, RFC4, PCNX3, CALU, PQBP1, HYLS1, SCN1B, TTC5, MAP3K2, GRB2, MREG, TAF6, RAD51C, DDA1,
SOWAHB, ZNF384, TRIM61, GRM4, CALML3, NIM1K, DRC9, PEG10, HNF4A, CEBPZOS, SLC45A3, OARD1, EFNA5, ABTB1, PDE6G, GRPR, KCNK16, PEX14, RAB40B, ERLN, CCDC74B, DKC1, EPHA5, VANGL1, TRIR,
MTSS2, BCAP31, CCDC32, SYNGR1, SHOC2, MMS22L, CPEB1, PHLDA3, GPR148, CTRB1, TSPAN19, TRIM33, ZNF207, ZNF551, HSBP1, ARHGAP29, HARBI1, RNPS1, SUGP2, A2M, RAMP2, PHF11, FOXQ1, PAQR9, IGHV1-24,
SLC44A1, FMR1NB, SPMIP8, ACTR8, TIMM13, MRPL52, GNAI3, HK1, SYVN1, CFAP299, FBXO25, GID4, TUNAR, C11orf68, RABL3, ANKDD1B, CHD4, KPNA3, TSLIG3B, TRIM11, CNMD, RANBP9, NOP2, ATP8B1, GNA12,
SLC39A4, PCDH9, POLR2K, GJA4, SCO2, PRRG4, RCN2, ZBTB35, ARPP21, ZNF418, SMCHD1, TXNDC15, MRPL9, TAP2, MED12L, ZBTB7A, TCF20, NSD3, SH3PXD2B, UBE2D2, VWA3B, SAP130, KICS2, COA3, CCDC61,
PITPNC1, ZMYM6, ZNF226, TWF2, FHIP2A, ATF7-NPFF, TACC3, HSPA1A, PLPPR1, ATP11C, ACTR1B, CLUL1, SLU7, AXDND1, CRYBA2, LMAN2L, TRAJ7, GNG7, SLC12A5, SCGB3A2, MRPS18C, C6orf136, RIBC1, TGOLN2, PTF1A,
ST8SIA1, RB1CC1, UBE2O, LRRC74B, THAP1, FIGN, EDA, ASB8, PGBD5, EXOC3L2, UMPS, NEMP2, OVGP1, CDH4, PGK2, SFXN2, SCRN1, DHX57, IGLV2-23, FAM53C, SLC27A1, LSM3, GLT1D1, PTCH1, BACE2,
PFDN4, DOCK3, SERPINA11, GLYCTK, LSM1, DMKN, STON2, AGBL3, RAB11FIP5, CYTL1, KCNMA1, TRARG1, TBCE, EFHD2, ZMYND19, ENAH, ZMYND12, INPP5J, NMUR1, GTPBP3, P2RY4, CNGA1, MTX2, PDCL2, SRRD,
PRPSAP1, SLC35G2, RPS6KA4, TUBB2A, C6orf58, ILDR2, GPNMB, ARHGAP36, MSANTD4, VSIG10L, SP5, DIRAS2, BPIFB4, ENDOV, SLC9A7, SHANK1, FASTKD2, FAM237A, KRTAP4-8, SWAP70, SGF29, NR3C2, CORO1B, FAM151B, TRBJ2-7,
C8orf33, SPATA22, PAICS, DHX33, CEP170B, RBMXL1, ZSWIM2, ASB10, CCDC198, UBP1, FBXO45, KRT31, PROK1, GAL, GRAMD1A, NCAPD3, TACR2, RNF180, TRIB2, SSRP1, KIAA1958, MED26, BHLHE41, UNKL, OBSCN-AS1,
KLF8, TRIM37, CSTF1, CNR1, TRPM7, ATP6V0E1, MCC, MT-CYB, DPP6, CLCN4, PROSER3, UBE2I, DPCD, CBR1, POLR1G, MAPK9, CHST11, ERCC8, SV2C, KCNK3, MTRFR, ATP5PD, ESR1, ALMS1, HDAC9,
SDC1, YTHDC2, ELOVL1, ST3GAL3, LIMK2, RASL10B, PLEKHA4, CNOT8, FAM193B, VMP1, HSPBAP1, SEC11C, TMEM186, HNMT, TSPAN10, PGGHG, ILK, TMEM132E, PSORS1C1, DQX1, SLC75A1, WARS2, MAB21L3, CCNL1, PNPLA3,
TRGV2, PSMB5, TERF2, YBX1, KCNA4, ZBTB21, ATXN10, NDUFAF5, SPSB4, PRKD3, TMEM17, PEX2, ADAMTS4, TAGLN2, FRZB, SRRM4, KLHL13, MMD, GABRB2, HRH3, AHNAK2, DOK2, SMARCAD1, SLC5A7, ZEB1,
TIGD4, ANKRD63, FZD2, ETV7, KLHDC7A, TRAJ32, ABHD12, CUL9, RNF126, TRIM71, CACUL1, ADTRP, LTO1, CAPN2, FAM237B, PFDN1, REST, JPH1, NR1D1, WDFY4, DCAF1, FLOT2, SOCS6, ELFN2, TECPR2,
CAP1, GPR20, COIL, PIAS4, AQP9, ADAM22, DMGDH, GSDMA, CYP7B1, PCDHGA7, USP6NL, NTAQ1, SPCS2, HBM, TLE7, STRN4, NOS1AP, INAVA, TPM1, UTP6, LOXHD1, SDC4, KLC3, ADH1A, LPO,
SEMA3C, ZNF630, PSRC1, TTC9, AP1G1, CCDC57, TBX18, TGDS, APOO, ZNF521, WDR90, MSI1, GALNT7, YWHAQ, ACYP2, MPST, SPRYD3, TCOF1, FAM174A, IQANK1, MS4A14, WDR25, FITM2, SGPL1, CCNB1,
RABGGTA, TTLL10, RHOBTB2, TNIP2, TRAJ10, KMO, RAB11A, MCCC1, SH3GL3, PUS7, ARHGAP27, HSD17B6, NCEH1, LPAR3, SRSF6, OXSM, ABHD10, FOXB1, SLC35A3, C11orf86, CPSF6, SPAG4, TRMT10B, STK40, PARD6G,
SPRY2, GNG8, ZNF426, KDM5A, MTSS1, FHL3, MIEF2, POLR1B, NHLRC2, RIMOC1, SEPTIN1, BTBD8, SNAPC1, NBEAL2, EVC, TMPRSS6, WNT10A, FSAF1, LYPD1, BBS9, SEMA4C, CA12, NF2, MZT2B, PEPD,
HHATL, PRELP, GTF2H5, STUM, ABCC8, ACOX3, OSR1, ARFGAP1, MED20, TOE1, SRSF11, STK35, ERN1, CALHM2, SUSD5, KCNH3, KDELR3, PCDHGB6, DYNLT2B, PCDHA11, MCM3AP, CDC42EP4, PLA2G4F, VPS36, CEBPB,
PSPH, MTERF2, TRIM62, DSC3, SNRPB, HOMER2, STPG2, GLI4, GFI1B, SOFU1, RMND1, EYA1, MED31, DGLUCY, CREBZF, CHMP4C, PTPN21, XRCC4, EXOC8, FUBP1, JPH3, RTL5, P3H4, SP6, ASS1,
GPALPP1, PPIP5K2, SARS1, RBM41, VPS26C, DGAT2L6, ATAD2B, MID2, SLC7A6OS, ALKBH5, CXCR1, ARF4, NUB1, ANP32B, PPP6R3, REV1, RAET1E, SPARC, UBR1, TYW2, RGS7BP, ANKHD1, HAND2, PRPSAP2, ZNF816,
COL4A2, PIP5K1C, CHD5, PPP1R13B, PRICKLE4, PTN, ITPRIPL1, TAGLN3, KIF21B, TRAF4, NOS2, CST7, FPGS, PSD, NDRG1, DLX4, CCDC126, ALDH1A2, SMPD2, OLFM1, SRRM5, FAM110A, AP2A1, RPA3, DDX28,
NOMO1, UTF1, HIP1, S100B, EP400, RETSAT, ULK4, DCUN1D3, KTN1, CPNE4, PIMREG, TNFRSF14, PRKAB1, GRN, ZSCAN30, ACBD4, TMEM52, NAGA, CNOT3, CELSR1, DRD5, CCDC136, PHF19, EIF2B4, YAF2,
CDH22, SH3RF1, FBXO28, CHMP1A, LRP11, PNPLA8, ANKRD10, IRS2, C19orf25, STX8, RHOA, FMN1, MAD2L2, UGT2B10, ABAT, CES4A, COPS3, INVS, STK33, ATP6AP1L, CD302, RAD21L1, RBMS2, CYP17A1, PANX2,
LECT2, OSM, LASP1, GOLGA2, CDH24, GSTM5, MOK, ZNFX1, ITPK1, SRSF12, TJP1, CDHR3, FA2H, H2AC7, LOC112694756, NDUFC1, JADE2, VRK2, SLC30A3, GALNT9, ANKRD13B, ELMO2, CR1L, SOX21, SHISAL2A,
CNTNAP3B, TMEM234, MICA, VNN2, MAST2, IGSF1, B3GALNT1, IGLV5-52, FCAR, NTF3, NT5DC1, STAT1, LIAS, SPDEF, CPE, LYRM2, ECPAS, SLC13A3, RBM14, IFT22, FAM13A, TMEM267, ZNF677, ITPRID2, LAPTM5,
ARL8B, MRPL21, TNNT2, GLRX5, TBC1D30, CTXN2, ZNF45, PPP1R21, CLEC3B, PITX3, ACP6, ERICH4, THEM4, NUDT14, ZNF70, FAM76B, ZNF212, YTHDF2, RTN4, KCNN2, MCM4, TMIGD3, WDR11, ANKRD7, SLC7A7,
KRT83, SANBR, CCAR1, GPR88, RBBP8NL, CELF2, FKBP9, AKR7L, ZNF200, TRAJ45, EAPP, CACNA1A, RBBP4, POMGNT1, TMC1, TOR1A, ASTE1, CBLL1, TMEM181, RMI1, PDCL, AURKB, VCF2, NSG1, MAZ,
GSTA4, EPB41, ZNF121, RHBDF1, LTBP4, DCLK3, RALY, BICDL1, TLNRD1, DEPDC7, LRRC46, PILRB, IFT70A, TRIM65, TNPO3, SPG11, CHI3L1, ZNF576, CITED4, TEX261, LY6L, LRRC42, APIP, REN, SSC4D,
TMEM144, RNF2, LDLRAD4, ABLIM3, SYNCRIP, CEP135, ZNF331, ANXA2R, LIN54, TRAPPC8, ODAD3, DAAM2, PSMC5, GON4L, UXS1, QTRT2, LIN7C, KCNE3, NATD1, SMG7, LSP1, SHCBP1L, HECA, EPDR1, FOXO4,
TCF7L2, MRPS11, GIGYF2, PSD2, GARIN6, FGF8, CHD7, EFR3A, ACYP1, VASH2, GARS1, CRB3, FEV, HLA-DQA1, MCOLN2, BBS1, MYO1G, CRYL1, FBN2, LGALS4, PSMB10, EME1, TCF24, C1orf216, STAG3,
RBM17, ZNF598, LMO1, CLK4, DISP2, VPS54, C16orf46, DCAF5, MICU3, ZNF34, NUP62CL, ACER2, MARCHF2, SLC46A3, POU5F2, RCC1L, BAG3, ZNF800, ZNF580, HLA-DMA, KIF2C, CHAF1A, DEPDC5, CCDC39, ANKRD36C,
MPZL1, FGF18, CYP19A1, KIAA0753, GORAB, PMAIP1, ATF4, SKA3, PIK3R2, JMJD7, TMEM71, MSRA, TBCCD1, NUDT10, TAPBPL, GMNC, WNT2, SEL1L3, SOS1, FAM114A1, ARSJ, RABL6, SCAND1, GRIN2D, LMNB2,
THYN1, NCS1, ZRANB1, KANSL2, HLA-DRB1, CTNNA3, WIPF2, OCA2, LANCL2, ORC6, APPBP2, ATP1A2, RMI2, TRPM5, TMEM203, WRAP53, CCDC60, TFCP2L1, RPLP2, SLC25A17, GRIK4, TENT4B, CDK4, UNC5A, VAPB,
MAPK14, KRT15, MYH14, DDX21, AKR1C4, PPP1R1C, SLC30A2, SQSTM1, MTLN, NOA1, MTFR1L, MED7, SLC35B4, SFRP2, IDH3A, PIP4K2A, RBM39, CMTM2, LUZP2, FFAR2, RABGEF1, MPV17, RPL32, HSPB7, MRPS35,
COL23A1, SSTR5, SSTR3, EHBP1L1, CDKN2AIP, RIN1, JAGN1, RNF152, GLTPD2, SRPX, SNX25, PLAA, POLRMT, SOX7, QKI, INSL3, GFRA1, TINAGL1, CHCHD7, HLF, BDP1, ACTA2, MINDY4, FOXA1, ITPR2,
TTC1, TLK1, TMEM101, ZNF215, ARHGAP10, RBM19, GPR61, HMGB3, CCR10, ITM2B, CCL2, SYSRN, GAA, MAPK4, DNAH10, PIK3C2B, PGAP3, CHDH, EREG, RAB3C, TMEM242, ZNF254, PRKRIP1, GPT, GOLM2,
FBXO4, DENND5B, KCNA7, NNT, DGAT2, ATXN3, DYRK2, PRKAG2, SPACDR, TNFRSF12A, IQCJ-SCHIP1, CD79B, SSR4, SECISBP2L, C2orf68, TTC8, MMP24, TMBIM4, LRIG2, S100A5, ITSN2, SMG1, NDUFB3, RBM46, WNK1,
HECTD4, MDK, ZFP28, DXO, BRIP1, TRIM15, USP7, TMSB4X, IGHG1, KCNE2, CORO6, EEF1A2, NPL, BICD1, CATSPER2, ENTPD4, SYCP3, KPNA2, ADD1, GAMT, ADD3, PPP1R42, RAB3GAP2, PRR14, RIPOR1,
DNM2, ABCB10, TRERF1, LMF1, CBFB, UNC93A, KCNA1, TRIM60, GPC6, PHACTR4, RPL28, PPP1R16A, HUNK, TIMCC, HS3ST3A1, CNN3, GATAD1, RPL31, LLPH, MIER3, MORF4L1, IMPDH2, HEATR1, SLC25A1, CCL22,
UBE2E3, C1GALT1, FIZ1, CCSER1, CST5, ZNF667, KGD4, FRMD4B, CDH6, LRRC36, CAMP, CYP4F22, IQSEC1, TEC, ZCWPW1, IFT27, ZNF607, CCDC43, BUB1B, RB1, GOLPH3, PAXX, CYCS, HCLS1, VCPKMT,
DAP3, GEN1, CYP3A4, PES1, IFT38, ADCK5, KCND1, EMP3, RIIAD1, CUL2, IP6K2, PLAC8, FABP3, FKBP10, PTGIR, PPP1R7, STEAP2, BMP8A, BTBD7, AKAP17A, LGR6, TRIM50, IL2, CRLF1, SYNGR3,
E2F7, GUCD1, FRMPD1, NRK, HOXC10, TFF1, QTMAN, LRRK1, PKN3, ETNK2, STK17B, ANO10, GPATCH8, BOP1, APOBEC3A, DCHS2, PSMA2, TP53RK, H2BC18, GPR171, STEAP1, HEATR5B, PTCHD4, ARHGEF1, RAB8A,
RFPL3S, GLIS1, CRELD1, MTARC1, ICE2, CYP2U1, DARS2, TMEM143, WDR77, SIAE, PTPRR, MTRF1L, CBX1, AADAC, RTN4RL1, TIMM9, NIPSNAP1, DOK6, FERD3L, CATSPERD, CXCL16, TRIM32, TMEM250, CCDC102A, ZNF185,
YIPF4, SUPV3L1, B3GNT3, TRBV4-1, P2RX6, SLC19A3, DCST1, PIANP, ALB, SLC30A8, EFR3B, DNASE1L2, LHFPL1, SAA2, SCUBE1, C8B, MAT2B, IL1RN, GPX8, IKBKB, PDE7B, CTXND1, CSF2, SMNDC1, TRAJ46,
PINLYP, BEST2, TRAPPC2L, LZTS2, DCHS1, OSCAR, SDHAF3, USB1, SOD1, NID2, POU3F3, EPB41L2, PKD1, METTL26, MPZL3, XPNPEP1, RNF139, AFAP1, ANAPC7, SLC2A3, CLCC1, PRR3, ZNF300, CLASRP, HOOK3,
BKGD, RRM1, MAST1, ELOVL5, CCDC9B, XPO4, OGFOD2, KIAA1549, ZNF528, CDK5R1, MAGEB2, MFSD12, COL5A1, APCDD1L, SLC47A2, IGF2, SAP30BP, LOC100505841, ZNF655, TPBG, NUDT7, DOLK, ACAT1, NPC1, FGF17,
TUBA4B, RCSD1, CNN1, PCSK2, NEK7, AFDN, TTI1, CD209, KCNIP2, FBXO36, PROM2, ADGRG5, TMEM210, CDHR5, B4GALT4, PCBP2, GCNA, ZBTB4, ECEL1, KAT2B, SRSF8, STPG3, MSANTD2, SIKE1, TRIM54,
PAFAH2, CLBA1, TAFA5, SLC39A1, ZNF585B, GTF2H1, ANKRD37, ECD, MYLK3, SLC1A1, STRADB, NOP53, ELL3, DYNLT2, C1QL3, CTNND1, LTAP1, SETD3, WDHD1, PSMD1, MRPS14, TASOR, NAA80, ACTR6, TEX56P,
MYCL, KIF5A, ESPL1, OAS3, ARL3, ACSM2A, TDRD6, WDR17, SERPINA9, NFATC3, LRRC31, DLEU1, RASGEF1A, ALKBH7, RFWD3, TOPAZ1, CRX, CNOT6L, CETP, GCKR, ACVR1, TMED2, UGT2B7, CENPT, NR4A1,
HCN3, SCTR, SGPP1, ZNF440, SOX5, C6orf47, LIN7B, RPS3, B3GAT2, CNBD2, VSIR, ACTL6A, ZNF223, RUFY2, H1-2, GVQW1, CAMK1D, TTLL3, SOWAHA, BLTP3B, CCDC121, ETHE1, FBXO3, STX3, PLXNB2,
TRAJ48, TBC1D25, BORCS8, ZNF367, MUCL3, CBL, PMPCA, DCBLD1, ADGRE3, SCEL, PAN3, TTPAL, ODF2L, ST6GALNAC4, NTMT2, MSH5, FNDC5, METTL16, UBA5, MAP2K4, ARHGDIG, FIRRM, PGD, MAP2K6, CCDC25,
SLC30A6, C1orf141, MTMR11, THAP5, ENTPD2, NWD2, TBC1D16, CADM1, POLD4, CPN2, DNAJC2, RASGRP4, PET100, ZC3H11A, SNRPD1, TIMP3, PCDHGC3, CERK, RGS12, BLOC1S5-TXNDC5, CDC14B, PTGS1, CSNK1G3, C3orf85, TRPA1,
CENPP, S100A16, MDS2, OXLD1, MCTP1, TRAPPC2B, TMEM163, SERTAD2, TCP11, MYBL2, POM121, COA7, ZNF446, GNA13, ATP8A2, ARHGAP39, CRTC2, ARMCX3, RAB2B, ABITRAM, PKD1L2, SIX4, MAPK15, IL15RA, ATP6V0A2,
RPS27, ZNF586, CDKN1C, ELF2, ZBTB11, FDFT1, IGLV3-9, SH3TC1, PSMA6, CRPPA, PARP6, PACC1, ZNF691, HEBP2, ZNG1B, DTYMK, PLAAT5, CYP3A5, GAREM2, HERC3, DNAH6, DMRTC2, NKX2-1, CS, ELMO3,
C1orf146, MIA-RAB4B, RNF169, MBL2, POLR3E, ASPHD2, SMIM23, SPATS2, MANBA, CPLANE2, PLEKHO1, SLC25A35, AKR1C1, PSMD14, NFYA, JAK3, TMEM11, N4BP2L2, AP3S2, KIAA1755, RAC3, RUSC2, TUT7, PGLYRP2, TMEM238L,
TIGD6, BFSP2, SAMD13, STEAP3, CCDC85B, TTLL8, CCK, MYRF, ZNF605, POU6F2, LOC441493, GEMIN8, NCKIPSD, EFNB2, TCTN1, RTN4RL2, RPS4X, METTL2A, TBC1D4, ERCC6L2, HPS5, HDGFL1, RTL8B, EFCAB7, MICB,
SGO2, ADI1, JMJD4, ATP5IF1, PSAP, FADS2, ACTR5, MTFP1, AFF3, ZNF726, RTL8A, MARS1, C2orf80, ISY1, PRPF40A, PHF2, WRN, DUSP10, DEDD2, DLL3, LYPLA1, HACD4, SRGAP2, ARL4C, ZNF37A,
DCTPP1, SLC25A3, RMDN2, NUDT3, ARHGAP40, MPV17L2, RESP18, ANO5, RAB18, RNF181, SUMO3, IMPG1, LYPD6, INTS9, FBXO10, DNMT3B, REDIC1, TMED5, TUBB8, APEX2, ERICH1, TMEM171, LRCH4, UPK3A, DDR1,
COA1, RPL26, ADAM8, FOXK1, MAN2A2, ANP32E, TUBG1, CCP110, TM2D2, MST1R, C6orf141, ARID1A, GRB14, OLFM3, HLX, HES7, GDF1, WWC2, KAT6A, AP4S1, EFNA1, PRXL2A, C4orf36, TRIM35, AGBL5,
UNC45A, GNB1, GHRHR, CMC2, TUBG2, GNB3, REXO4, CFAP263, INPP4B, SECISBP2, SLPI, ITGA4, QSER1, PDLIM5, CREB5, GCLM, ZNF823, HAS1, PSMD7, PNKD, TPP2, ITGBL1, MTO1, NAAA, ALPG,
TDRD5, MMRN2, PRRC2C, AMZ2, BDKRB2, CHGA, ELAC1, SLC33A2, TTLL9, BANK1, PMEPA1, CCT6B, OGG1, DNAJC5, SAP30, AMN, RPL3L, KCNH8, ARPC4-TTLL3, APH1A, BCL2L11, MAU2, ZNF492, C1orf122, CASKIN1,
CDC20B, HECW1, MBD5, NAPB, LRRC37A, PDXDC1, MAGI3, JAKMIP1, FGL2, SCAF8, IFT57, ZCWPW2, GSTM3, CGB2, AAAS, SERPINC1, CAMSAP1, RNASE7, CHCT1, C5orf63, BCL11B, TUBGCP4, SLC45A1, TSEN2, LAYN

Transcription factor: SP1 (Sp1 transcription factor)
